Organism: Rattus norvegicus
Source: Gene Ontology annotations
Aspect: biological process
Evidence codes: IEA electronic annotation; ISO sequence orthology; ISS sequence or structural similarity

Genes annotated directly (3):
- Gpam (glycerol-3-phosphate acyltransferase, mitochondrial): involved in, ISS; ISO
- Pgs1 (phosphatidylglycerophosphate synthase 1): involved in, IEA
- Ptpmt1 (protein tyrosine phosphatase, mitochondrial 1): involved in, IEA

Further genes annotated to more specific terms (2):
- Crls1 (cardiolipin synthase 1)
- Tamm41 (TAM41 mitochondrial translocator assembly and maintenance homolog)

GO term: phosphatidylglycerol biosynthetic process
The chemical reactions and pathways resulting in the formation of phosphatidylglycerols, any of a class of phospholipids in which the phosphatidyl group is esterified to the hydroxyl group of glycerol.
Identifier: GO:0006655
Synonyms: phosphatidylglycerol anabolism; phosphatidylglycerol biosynthesis; phosphatidylglycerol formation; phosphatidylglycerol synthesis
Parent terms: is a phosphatidylglycerol metabolic process; is a glycerophospholipid biosynthetic process
Child terms with annotated genes: cardiolipin biosynthetic process (4)
